Organism: Sus scrofa
Source: Gene Ontology annotations
Aspect: biological process
Further genes annotated only to more specific terms: 1050
Evidence codes: IBA biological aspect of ancestor; IEA electronic annotation; ISS sequence or structural similarity

Genes annotated directly (6):
- GPHA2 (glycoprotein hormone subunit alpha 2): involved in, IBA; IEA
- TNFRSF1A (TNF receptor superfamily member 1A): involved in, ISS
- TGFA (transforming growth factor alpha): involved in, IEA; ISS
- TSHR (thyroid stimulating hormone receptor): involved in, IEA; ISS
- PECAM1 (platelet and endothelial cell adhesion molecule 1): involved in, IBA; IEA
- GAS6 (growth arrest specific 6): involved in, IBA; IEA

Genes annotated directly: involved in, IEA (120):
A0A287B4M8 A0A287BRI2 A0A5G2QUX3 ADCYAP1R1 ADGRA2 ADGRB1 ADGRB2 ADGRB3 ADGRD1 ADGRD2 ADGRE1 ADGRE3 ADGRE4 ADGRE5 ADGRF1 ADGRF3 ADGRF4 ADGRF5 ADGRG1 ADGRG2 ADGRG3 ADGRG5 ADGRG6 ADGRG7 ADGRL1
ADGRL2 ADGRL3 ADGRL4 ADGRV1 AGER AGTR2 APPL2 ARRB1 CALCR CALCRL CBL CBLB CBLC CD247 CD274 CD79A CD79B CELSR1 CELSR2 CELSR3 COL4A3 CRHR1 CRHR2 CXCR3 DOK1
DOK2 EDN1 EPGN ERBB4 F1RNG5 F2 FCER1G FLT3 FZD1 FZD10 FZD2 FZD3 FZD5 FZD6 FZD7 FZD8 FZD9 GCGR GHRHR GIPR GLP1R GLP2R GPR157 HFE I3LD26
IL1A IL27RA IRF3 ITGB8 KIR2DL1 LOC100516420 LOC100516957 LOC100518417 LOC100521529 LOC100522787 LOC100525227 LOC100622460 LOC100624191 LOC110259331 LRRK2 MAP2K4 MAP3K1 ME3 MIF MLKL NCR1 NUP62 PIGE-108A11.3 PIK3CD PKD1
PTH1R PTH2R PTK2B RNF31 SCTR SMO SPG21 STAT5A STAT5B TEK TF TFRC THY1 TICAM1 TRPA1 TSPAN12 TYROBP VAV1 VIPR1 VIPR2

Genes annotated directly: involved in, IBA (57):
A0A286ZQB7, A0A287AT33, A0A287BAK4, A0A287BHG4, A0A287BPA6, A0A5G2QH11, A0A5G2QJW8, A0A8W4FJC4, A0A8W4FMF8, A0A8W4FNK4, A0A8W4FP49, CD40LG, F6Q8S8, FCER1A, FCGR3A, FCRL5, FCRL6, FCRLA, FCRLB, I3LAQ5, IL1R2, IL1RAPL1, IL1RAPL2, IL36R, LAG3,
LOC100152824, LOC100158069, LOC100524972, LOC106508706, LOC110260307, LTA, LTB, MAPK1, MAPK3, MILR1, MS4A1, MS4A10, MS4A12, MS4A13, MS4A14, MS4A15, MS4A2, MS4A5, MS4A7, MS4A8, P2RX7, PRL, SIGIRR, SPN, TNFSF11,
TRAF4, TRAF5, TRBV19, TRBV25-1, TRBV27, TRBV3-1, TRBV9

Genes annotated directly: involved in, IEA; IBA (5):
- ADGRA1 (adhesion G protein-coupled receptor A1)
- CD3G (CD3 gamma subunit of T-cell receptor complex)
- ADGRA3 (adhesion G protein-coupled receptor A3)
- CD3D (CD3 delta subunit of T-cell receptor complex)
- CD3E (CD3 epsilon subunit of T-cell receptor complex)

GO term: cell surface receptor signaling pathway
The series of molecular signals initiated by an extracellular ligand binding to a receptor located on the cell surface. The pathway ends with regulation of a downstream cellular process, e.g. transcription.
Identifier: GO:0007166
Synonyms: cell surface receptor linked signal transduction; cell surface receptor linked signaling pathway; cell surface receptor linked signalling pathway
Parent terms: is a signal transduction
Child terms with annotated genes: immune response-regulating cell surface receptor signaling pathway (148); enzyme-linked receptor protein signaling pathway (381); glutamate receptor signaling pathway (35); Notch signaling pathway (46); smoothened signaling pathway (35); integrin-mediated signaling pathway (55); Toll signaling pathway (6); Wnt signaling pathway (100); cytokine-mediated signaling pathway (295); CD40 signaling pathway (9); lipopolysaccharide-mediated signaling pathway (19); positive regulation of integrin activation by cell surface receptor linked signal transduction (1); Roundabout signaling pathway (5); purinergic nucleotide receptor signaling pathway (25); Fas signaling pathway (2); netrin-activated signaling pathway (7); reelin-mediated signaling pathway (2); apolipoprotein A-I-mediated signaling pathway (5); collagen-activated signaling pathway (9); neurotrophin signaling pathway (11); adenylate cyclase-activating G protein-coupled bile acid receptor signaling pathway (1); neuropilin signaling pathway (3); urokinase plasminogen activator signaling pathway (1); semaphorin-plexin signaling pathway (39); extrinsic apoptotic signaling pathway (49); cell surface receptor signaling pathway via STAT (48); chemical synaptic transmission, postsynaptic (40); Norrin signaling pathway (3); CD27 signaling pathway (5)
